GO term: kynureninase activity
Species: Bos taurus
Database: Gene Ontology annotations
Description: Catalysis of the reaction: L-kynurenine + H2O = anthranilate + L-alanine + H+. Also acts on 3'-hydroxykynurenine and some other (3-arylcarbonyl)- alanines.
Identifier: GO:0030429
Parent terms: is a hydrolase activity, acting on carbon-carbon bonds, in ketonic substances
Aspect: molecular function
Evidence codes: IBA biological aspect of ancestor; IEA electronic annotation

Genes annotated directly (1):
- KYNU (kynureninase): enables, IEA; IBA
